Organism: Homo sapiens
Source: Harmonizome dataset LOCATE Curated Protein Localization Annotations
Set type: cellular component
Association: protein-cellular component associations from low-throughput or high-throughput protein localization assays
Measurement: association by data aggregation

Genes (648):
AARS1, AATF, ABT1, ACTB, ADAR, ADARB1, ADARB2, AGFG1, AHCTF1, ALYREF, ANG, ANKRD1, ANLN, ANP32E, ANXA2, APEX1, API5, APOLD1, APTX, ARID4B, ARL4A, ARL5A, ARL6IP4, ARPC1A, ARPC1B,
ARPC2, ARPC3, ARPC4, ASPM, ATM, ATP5F1B, ATP5IF1, ATR, ATRX, ATXN7, AURKB, BANF1, BAZ1B, BAZ2A, BCAS2, BGLAP, BLM, BMS1, BOP1, BRIX1, BUB3, BUD23, BYSL, BZW2, C19orf53,
C1orf35, C1QBP, CA9, CBFA2T2, CBFA2T3, CBX3, CBX5, CCDC59, CCDC86, CCNB1, CCNE1, CCT2, CCT3, CCT4, CD68, CDC14B, CDC73, CDCA8, CDK1, CDK13, CDK2, CDK3, CDK7, CDK9, CDKN2A,
CDKN2AIP, CEBPZ, CENPB, CENPF, CERKL, CHD3, CHD4, CMSS1, CNGB1, COL6A6, CSNK1A1, CSNK1A1L, CSNK2A2, CSNK2B, CSRP1, CSTF1, CTNNBL1, CTU2, DCAF13, DDB1, DDX1, DDX11, DDX17, DDX18, DDX21,
DDX23, DDX24, DDX27, DDX31, DDX39A, DDX39B, DDX3X, DDX46, DDX47, DDX51, DDX52, DDX54, DDX55, DDX56, DEDD, DGCR8, DHX15, DHX33, DHX37, DHX8, DHX9, DIMT1, DIS3, DNAJA1, DNAJA2,
DNMT1, DNTTIP2, DROSHA, DSP, DUSP11, DYNC1H1, DYNC1I2, E2F4, ECH1, EEF1A1, EEF1A2, EEF1G, EEF2, EFTUD2, EIF2AK2, EIF2S1, EIF2S2, EIF2S3, EIF3L, EIF4A1, EIF4A3, EIF5A, EIF5A2, EIF5B, EIF6,
ELAVL1, ELOA, EMG1, EP400, ERCC2, ERH, ESF1, EWSR1, EXOSC1, EXOSC10, EXOSC2, EXOSC3, EXOSC4, EXOSC7, EXOSC8, EXOSC9, FAM32A, FCF1, FEN1, FGF18, FRG1, FTSJ1, FTSJ3, FUS, FXR1,
FXR2, FYTTD1, GAPDH, GAR1, GCN1, GEMIN4, GET3, GNAS, GNL3, GOLM2, GOT2, GPATCH4, GRSF1, GRWD1, GTF2F1, GTF2F2, GTF2H2, GTF2I, GTPBP4, H1-10, H1-3, H1-4, H2AB2, H2AC14, H2BC15,
H2BC17, HABP4, HDAC1, HDAC2, HDLBP, HEATR1, HIF1A, HLTF, HMGB2, HMGN1, HNRNPA0, HNRNPA1, HNRNPA2B1, HNRNPAB, HNRNPC, HNRNPF, HNRNPH1, HNRNPH3, HNRNPK, HNRNPL, HNRNPLL, HNRNPM, HNRNPR, HP1BP3, HSP90AB1,
HSPA1A, HSPA2, HSPA8, HSPA9, HSPD1, IFIT1, ILF2, ILF3, IMP3, IMP4, INCENP, IPO5, IQCK, KAT2B, KATNBL1, KCNJ14, KDM2A, KDM3B, KHDRBS1, KIF20B, KIF2C, KIN, KLHL7, KPNA3, KPNA4,
KRI1, KRT18, KRT8, LARP1, LMNA, LMNB1, LOC81691, LTB4R, LTB4R2, LUC7L2, LY6G5B, LYAR, MAK16, MANF, MAP4K4, MCM10, MCM2, MCM3, MCM4, MCM5, MCM6, MCM7, MCRS1, MDFIC, MDH2,
MDK, MDM2, MDM4, MDN1, MED21, MKI67, MLKL, MORF4L1, MPHOSPH10, MRM2, MROH8, MRPL12, MRPL3, MRTO4, MTREX, MYB, MYBBP1A, MYH9, MYOF, NAT10, NCAPD3, NCAPH, NGDN, NHP2, NIP7,
NIPBL, NKRF, NLE1, NOB1, NOL12, NOL4, NOL6, NOL7, NOL8, NOL9, NOLC1, NONO, NOP10, NOP14, NOP2, NOP53, NOP56, NOP58, NOP9, NOSIP, NPM1, NSA2, NSD2, NSMCE1, NSMCE3,
NSUN2, NTMT1, NUCLEOLIN, NUDT16L1, NUDT21, NUDT6, NUMA1, NUSAP1, NVL, OAS2, OASL, OGFOD2, OLA1, P2RY11, P3H4, PA2G4, PAK1IP1, PARN, PARP1, PCBP1, PCBP2, PCNA, PDCD11, PDCD6, PDLIM7,
PDS5A, PDZD4, PDZRN4, PELO, PELP1, PES1, PHB1, PHF6, PHLDA1, PINX1, PLCD4, PLEC, PLK4, PLRG1, PMF1, PMF1-BGLAP, PML, PNKP, PNMA1, PNMA2, PNMA3, PNMA8A, PNN, PNO1, POLDIP3,
POLR1A, POLR1C, POLR1D, POLR1F, POLR2E, POLR2F, POLR2H, POP1, POP4, POP5, POP7, PPAN, PPIB, PPIF, PPIH, PPP1CA, PPP1CB, PPP1CC, PQBP1, PRDX1, PRKDC, PRKRIP1, PRPF19, PRPF3, PRPF4,
PRPF8, PSMA7, PSMC3IP, PSME2, PSPC1, PTBP1, PTHLH, PUM3, PWP1, PWP2, RAD17, RAD50, RAD54L2, RAE1, RASL10A, RBBP4, RBBP7, RBM19, RBM27, RBM28, RBM3, RBM34, RBM39, RBM4, RBMX,
RBPJ, RBX1, RCHY1, RCL1, RECQL, REXO4, RFC1, RFC2, RFC3, RFC5, RGS6, RIF1, RIOX2, RNF20, RO60, RP1, RPA3, RPF1, RPF2, RPGR, RPL10, RPL11, RPL12, RPL13, RPL14,
RPL15, RPL17, RPL18, RPL22, RPL26, RPL27A, RPL28, RPL3, RPL31, RPL34, RPL36, RPL4, RPL6, RPL7, RPL9, RPLP0, RPLP2, RPP14, RPP21, RPP25, RPP38, RPP40, RPS14, RPS18, RPS19BP1,
RPS23, RPS24, RPS27, RPS3A, RPS4X, RPS6, RPSA, RRN3, RRP1, RRP12, RRP15, RRP1B, RRP7A, RRP8, RRP9, RRS1, RSL1D1, RSL24D1, RTRAF, RUVBL1, RUVBL2, S100A13, S100A16, SAP18, SART3,
SBDS, SDAD1, SENP3, SEPTIN11, SEPTIN2, SEPTIN7, SEPTIN8, SERF2, SERPINH1, SF3A3, SF3B2, SFPQ, SHFL, SINHCAF, SKIC2, SKP1, SLC29A2, SLTM, SLX9P1, SMARCA4, SMARCA5, SMC1A, SMC3, SMC4, SMC5,
SMG6, SMN1, SNRNP200, SNRNP35, SNRNP70, SNRPC, SNRPD3, SNU13, SNW1, SP110, SPATS2L, SPOUT1, SRP14, SRP19, SRP68, SRP72, SRPK1, SRSF1, SRSF5, SRSF6, SRSF9, SSRP1, STXBP1, SUB1, SUPT16H,
SURF6, SYNCRIP, SYNE1, SYNE2, TACC1, TAF1, TAF15, TAF1A, TASP1, TBL3, TCEA1, TCERG1, TCOF1, TEN1, TENT4B, TERT, THAP2, TMA16, TNNI1, TOE1, TOP1, TOP2A, TOP2B, TOP3A, TOPBP1,
TP53, TPR, TPT1, TRIM56, TRIOBP, TRMT1L, TSEN2, TSPYL1, TSPYL2, TSR1, TUB, TUBB1, TUBB4B, TUBG1, TUFM, TULP1, TYMS, U2AF2, UBE2I, UBN1, UBTF, UNG, UPF3B, URB1, URB2,
USP49, UTP11, UTP15, UTP25, UTP3, UTP4, UTP6, VCX3A, VDAC1, VDAC2, VRK1, WAPL, WDCP, WDR12, WDR18, WDR3, WDR36, WDR46, WDR5, WDR55, WDR74, WDR89, WRN, XPO1, XRCC1,
XRCC5, XRCC6, XRN2, YPEL1, YPEL2, YWHAE, ZBTB7A, ZCCHC17, ZCRB1, ZFR, ZMAT2, ZMAT3, ZMYM2, ZNF106, ZNF207, ZNF274, ZNF326, ZNF346, ZNF43, ZNF506, ZNF622, ZNF706, ZPR1

Set: nucleolus
A small, dense body one or more of which are present in the nucleus of eukaryotic cells. It is rich in RNA and protein, is not bounded by a limiting membrane, and is not seen during mitosis. Its prime function is the transcription of the nucleolar DNA into 45S ribosomal-precursor RNA, the processing of this RNA into 5.8S, 18S, and 28S components of ribosomal RNA, and the association of these components with 5S RNA and proteins synthesized outside the nucleolus. This association results in the formation of ribonucleoprotein precursors; these pass into the cytoplasm and mature into the 40S and 60S subunits of the ribosome. (Gene Ontology, GO_0005730)
Link: http://locate.imb.uq.edu.au/searchpages/HumanGO:0005730.shtml
